Organism: Homo sapiens
Source: Enrichr library ARCHS4 Cell-lines
Set type: genes most highly and specifically expressed in a cell line or tissue across uniformly processed public RNA-seq samples
Resource: http://amp.pharm.mssm.edu/archs4

Genes (2393):
CRABP1, NFATC2, HNRNPA1P69, DUX4L27, CADM3, LDAF1, RPS23P9, SEC31B, SNRPGP2, GTSF1, LYPLA1P3, FMOD, RPL3P7, CCDC136, TPT1P6, TLR10, OR7E83P, RPS7P14, RPL29P23, RPS10P28, KLHDC9, RPS2P6, EMX1, GPLD1, RPL23AP57,
ENPP6, ADPRH, TCEA1P2, IGHV3-33, GAPDHP37, OR7E145P, SNAP23, ENPP7P11, RPL12P32, HLA-DPA2, CCNO, RAD1P1, PRX, ESR2, TCEA1, SMTNL1, DNAJC3, GGT2P, CYMP, UGT2B15, UNC13D, BIK, HENMT1, ACY3, DPYSL4,
VAT1L, HOMER2P2, ENPP7, CERS4, FNBP1, OR7M1P, MGAT3, GPR152, CACNA2D2, IGKV1OR2-108, ADAD2, KCNJ18, INPP5J, ABCA8, FCRL3, ARHGAP9, SPINK5, OGDHL, SELE, DAP3P2, OR2C1, PDE4B, LRRC37A17P, CCL4, ZNF439,
GALR2, RPL31P50, HCG4B, SYT11, SHKBP1, TMEM232, COL8A2, PABPC1P10, GRM4, KLRC3, ZNF423, REPIN1, PABPC3, CHIT1, ZNF48, MROH2A, CAPN14, RPS20P14, FAM53C, EMBP1, IGHV3-73, BNIP3P22, PVRIG2P, DHTKD1, IRF8,
PPP1R2B, FAM27D1, HCG4P8, TMEM17, RPL7P37, CLIP3, AKNA, CPEB4, NOS3, GRB2, OR7L1P, NUGGC, AMY1A, JSRP1, TSPAN33, RFK, RPS18P13, SASH3, FOXN3P1, HLA-T, RPL37P6, ACAP1, ST6GAL1, PTPRT, PCDHB15,
DMRTA2, GUCA1A, LCE1B, GFRA1, CLCA4, SH2B1, ETS1, HNRNPA1P60, SHLD2P1, EEF1GP8, PBX3, SLA, MGLL, TLR1, MRPS18AP1, IL4, SLC1A7, BMS1P10, DOCK8, CLEC17A, HTATSF1P2, ZNF860, EEF1B2P4, ZPBP, POU5F1P6,
CBFA2T3, NIPA1, RNF103-CHMP3, RPL17P22, MAGEH1, OAS2, POLR1D, GZMB, SCX, DYNLRB2, RPLP1P6, TRDC, COPZ2, LAT, NF1, ZAR1L, KRT74, TMEM63C, BMPR1AP1, ZCCHC18, LCE1E, HLA-DOB, ABHD3, SLAMF7, CTSO,
TMPRSS15, CCDC184, BCL2A1, BCAS4, PIK3IP1, TPI1P2, IGLL1, IRAG2, SMO, GMIP, SLC25A19, CCDC28A, EPHB1, CELSR1, IGKV1OR2-1, SIDT1, HLA-DPB2, GPR18, RPL12P25, UGT2B24P, RPL7P11, CYTIP, HLA-DQB1, PPP2R3B, RCBTB2,
ZNF90, ENTREP2, SYTL1, PKHD1L1, TCEAL5, IGKC, FGR, HORMAD2, FADS2, ALDOAP1, SCRT1, NTNG2, ADAMTS6, PSD4, LPXN, LRRC32, ELMO1, RPS3AP29, MAGED4, PCGF7P, RPL19P20, TLR9, IL10, RIMS3, RPL23AP43,
BTLA, SSTR3, ACOXL, EEF1GP1, ORMDL3, LMAN1L, NCF4, GOLGA8S, CD84, TG, NLRP2B, UNC79, RAB19, FTLP12, GPR65, IGLC1, ZNF491, KRT24, SINHCAFP1, NXPH4, GAPDHP69, BDKRB2, EFL1P1, CIITA, FRG1JP,
HNRNPA1P20, LUC7L3, TAF4B, HLA-DQB2, PSMC1P2, PIEZO2, PLBD1, RPL14P5, RAB39A, KLRC4-KLRK1, IKZF1, PSMB8, BCL2L10, EPB41L4B, HNRNPA1P2, RPL34P33, KLF13, SEC11C, ANKRD44, MGAT1, FAM163B, DIPK1A, SUMO1P1, TNFRSF4, ELOVL3,
COX8C, TLR2, IL4I1, RPS15AP38, BCL7A, RPL32P29, NLRP11, IFI27L2, RPL18AP16, GOLGA6L11P, LGI2, SUDS3P1, PRKCE, MAGED4B, PARN, RPL5P8, CEP19, ADAMTS7P4, NENFP1, HNRNPKP2, GGT3P, CYFIP2, ZNF486, ETV6, TPT1P9,
N4BP2, CSK, KIF7, SLC23A1, ZNF296, LHFPL2, ARMC10P1, EIF4EP1, HYAL6P, RPL19P18, PTAFR, NEUROG2, TXLNB, ZNF402P, GGA2, RHOH, TMEM171, TMIGD2, CCDC69, RASAL3, GAPDHP25, IGHGP, FGF18, XBP1, N4BP2L1,
ADCY3, CDK5R2, RPS4XP13, EEF1A1P29, HMGB1P11, RPL7L1P1, ATF7IP2, RALGPS2, USP44, EEF1GP3, CHTF8P1, GSPT2, ERAS, PTBP1P, UGP2, EEF1A1P24, ASTL, ZNF849P, TUBB4AP1, PDCD5P2, ALG2, CCL22, BUB1B-PAK6, RGPD2, LIMD2,
MMP23A, SIPA1L3, CACNA1D, GZMM, BCAS1, CPXM1, DPRXP4, ADGRL1, KASH5, CACNB1, MUCL3, MRPS31, MZB1, FABP6, RFTN1P1, RPL3P12, FBF1, OSBPL10, INKA2, LIPE, IL13, RASSF6, CCDC24, ZNF730, ACKR2,
SLC7A3, LILRB2, KATNIP, BATF, CENPCP1, ANKRD36BP2, BCL6, WNT11, VAV1, PIK3AP1, UTS2R, CCDC110, SCN4A, PPIAL4E, TBPL2, TTC24, CAMK4, SLC25A52, ANKHD1-EIF4EBP3, PTPRC, CCDC192, ISLR, CLINT1, LHX2, PDK2,
TAS1R1, PPIEL, POPDC2, UCP2, CAPN6, MACO1, ABCA6, PTENP1, C1DP5, TSPYL4, ZNF763, NRN1, ABCC8, RPL5P24, TMEM178B, USP34, RPL23AP14, CD27, RAD1P2, SLC22A20P, HSF5, OXCT2, SEPTIN1, CT45A7, MTND4P9,
TEKT5, CLEC2D, STK10, GOLM2P1, SNX20, MEI1, LRRC37A3, CRYBA4, GTF2F2P1, CHDH, PDE4DIPP1, EDC3, RRAGD, TMBIM7P, YPEL3, PLA2G1B, UCHL1, BICDL1, ATXN10, CT45A3, ZNF157, TXNDC15, MPEG1, RPL31P12, CCDC88C,
CD28, CAMSAP1, MDH1, DRC10, CCL3L3, IGKV1OR1-1, TRAC, ICOS, LPAL2, SERTAD2, WIPF1, FAM53B, LHB, GAPDHP46, ITIH4, EBF4, ASB12, ZNF738, OXCT2P1, SEPHS1P1, NLRP7, BTK, CCDC42, RPL23AP78, HAVCR2,
SP3P, CHI3L2, SLC10A3, KRT8P23, GRN, RPS6KA1, TCP11, RBPMS2, CD52, IL21R, ATP8A1, GP5, DOCK2, NFKBIZ, RPL8P2, H2AB3, RSRP1, MGARP, MAP1A, CRIPTOP7, CABP7, PATL2, TPM3P8, RPS15AP5, CPNE9,
KCNS1, GAPDHP21, TPT1P5, TMEM38A, SCART1, HCST, CXCR5, EPB41, PHEX, IL12B, ST14, CCL1, SSX13P, GOT2P3, CLIC6, RDM1, ARB2BP, IGHV7-81, HLA-DRB2, NLRC3, CD53, GAPDHP58, HSDL1, IGHG2, F13A1,
CTLA4, MAB21L1, GLYATL1P1, GTF2IP9, AGAP12P, TTC41P, EEF2K, SPINT2, EBI3, ICAM3, CPLX3, PHF19, RPL7P24, ATF5, PPP1R14BP3, TREML2, CXXC5, TRIM69, SLC16A14, IGHV4-59, LEF1, KLHL14, RAC1P2, NDUFB4P8, VMAC,
PIM2, FBRS, CACNA2D3, RPS20P10, AICDA, OCM, CCDC8, TP53TG3D, HSH2D, TMEM151B, EPSTI1, HACD4, U2SURP, RPS7P8, GNA13, GNB4, IFI16, RPL17P43, RPS4Y1, HIGD1C, IKZF3, DIRAS2, EEF1A1P33, ADAM20, SFTPA2,
SDF2L1, THNSL2, NPM1P36, PSMB9, CEND1, RPL24P2, PRDM13, PRDM15, MYOC, RPSAP66, GAPDHP63, SUMO2P17, DNAH6, RPL5P12, FRMD1, RPL17P20, ZBBX, DUX4L34, RPL7P47, P2RY10, FKBP11, TTC29, NACAP8, LORICRIN, STARD4,
IGHE, ZNF737, SV2B, BTF3P4, SDHDP6, MYH11, PGK1P2, ADAM29, GSDMD, RASAL1, TUBBP9, GLRA3, CLLU1-AS1, CROCCP4, OTX1, NCF1C, TRAPPC6A, ADTRP, H2BC19P, PRSS2, CECR7, RPL34P31, RPL5P32, RPL3P5, PDGFRA,
HIVEP3, SLC25A46, KCNC1, SEC16B, BTF3P5, BST2, KANSL1, FBXO10, SARM1, RPS7P15, NOP53, HNRNPA1P70, EEF1A1P42, LDHC, RPS4XP18, DLGAP3, HLA-DRB4, HOXD12, ADCY5, NPM1P23, MRPS36P1, LBHD1, SIGLEC5, RUNX3, TMED9,
LMO7, ARL11, TP73, BNIP3P4, TUBA4B, HNRNPA1P5, DUSP29, SANBR, CPA6, RPS10P2, SFTA2, MGMT, RPS15AP32, NR5A2, KATNAL2, LYZL4, CNR1, SSX6P, MYADML2, GRAMD1B, BMP3, RPL18P11, MYOZ1, BCL9P1, ABHD14B,
UQCRFS1P1, RELL2, CARMIL2, WIPI2, EGR4, HNRNPA3P8, TFEC, CPT1B, MTMR8, RARRES2P11, DMRTC1, ANP32AP1, RPS17P2, RUFY3, HDAC7, CSMD1, GPD1, JADE2, PIM1, RPL23AP18, AMY1B, ANKRD30BP3, P2RY8, PTPN5, RPS10P3,
RARRES2P4, MS4A7, GRHPR, GNA12, TRIB2, CROCC, PRSS51, VAMP1, CYCSP39, NIPAL4, NPM1P6, EEF1A1P8, SYNGR1, RYR2, RPIA, CELF6, PMS2P5, RPL5P27, SLC43A1, PHF24, MAP4K1, RPL36AP6, ACSL5, FCER2, CASP3,
BFSP2, LDLRAD2, RNF144B, PNMA8B, ALOX5AP, ZNF281, NDUFA2, NSMCE3, TMEM100, CFAP119, TLR6, HCAR2, CHST10, PRAMENP, PALD1, GAL3ST1, CD40, IL12RB1, VDAC1P3, PYY, TBC1D3P2, HNRNPA1P36, ELF1, TLR7, DUSP2,
SERPINF1, UBE2F-SCLY, CSF2RB, CYP1A1, SLC9A5, IGHA2, BMS1P12, ELK2AP, DEF6, ITSN2, KCNK13, EIF4A1P4, LY86, MYO5BP2, ACOT4, CTSLP2, PARP10, MBTPS1, UBXN11, RPS3AP41, MEF2B, SLITRK6, HLA-DRB5, ST20, TNFSF8,
EEF1A1P17, ABHD15, CCL17, TMC5, RSU1P1, NSG2, TMPRSS13, OPLAH, TRIM34, RAB9B, HPCAL4, EEF1A1P10, TTLL11, HSFY2, SEC14L1, CLCA3P, LYN, ADAM22, BIN2P1, BIRC3, POM121L2, CICP13, SMPD3, RNPC3, PSMB10,
HAUS6P3, BORCS8-MEF2B, GABRR2, RPL9P18, NDUFC1, BMS1P11, CDC37P1, EHD1, FAM81A, CYB5R2, HSP90AA6P, TRAPPC13, NPM1P42, ZNF101, ERVV-1, LRRC37A9P, B4GALT5, APOL5, BUD31P2, PLEKHH3, LRRC37A6P, KCNK6, COMMD1, SSTR2, CYP4Z1,
LRRC37A12P, SIL1, DNAJC6, PDE6B, SH2B2, MUC20P1, SNX29P2, PAK3, ZNF256, NCF1, GAB4, BLMH, RRN3P3, HNRNPA1P27, LHPP, MFNG, UNC93B2, IL1R2, SH2D3C, SYVN1, LINGO3, AFAP1L2, PSMD8P1, KLHDC7B, OR56B4,
PNOC, TSNAXIP1, LOXHD1, FAM117A, PGBD4P3, LRRC9, HPDL, MRPS31P2, BNIP3P11, MTCO1P42, SNCB, OR6S1, PYGO1, PKHD1, ADAMTS7P1, UBALD2, SLAMF1, RPL32P1, RHPN1, EHD3, PCDH9, HNRNPA1P28, DUX4L50, FRG2KP, GLP1R,
UGT2B28, UGT2B7, GSX2, NPM1P41, UIMC1, CDC42SE2, GGTLC5P, RBFOX1, EEF1A1P1, SLC29A1, QPRT, SGCA, LAT2, OFD1P6Y, UBLCP1, TPT1P4, UBBP1, WNT10A, PRR14, FUZ, INO80B-WBP1, RPL23AP10, S1PR2, RTBDN, RSPH6A,
LPAR2, ZNF581, TMSB4Y, UTS2, CCDC106, SMIM35, RHBDL3, MEI4, RPS15AP40, CCR7, PNPLA5, KREMEN2, RPS7P3, NPM1P35, CECR2, LY75, NMD3P1, LRIT2, ACTG1P23, FES, MS4A12, CD48, PARVG, NYX, HMGA1P5,
RPS2P32, CBX3P2, PRDM8, ZNF815P, NHLRC4, RPH3A, IL6R, HMGB1P8, RPSAP42, ATP1A3, HMGN2P20, ATP12A, TSPOAP1, DPEP3, TMEM229B, CRHBP, CHRNA6, USP9Y, CD24P4, EEF1B2P6, GAPDHP40, HLA-G, CMIP, B4GALT3, DUSP15,
RPS2P52, SNX19P3, DNAJA4, EEF1A1P21, RBM11, PSAT1P1, SP140, RPL3P3, TDRD10, PIK3CG, FAM90A1, EGR2, VNN2, AURKAP1, SLC25A5P1, TEX21P, RPS3AP53, SEPHS2, LCN8, GAPDHP32, RPS4XP19, SUSD6, WFDC5, RLN2, HNRNPA1P26,
CALML6, SLFN13, SEPTIN8, POU3F1, SDK1, PHYHD1, OR52N2, TRGV2, BIN2, SNX29P1, R3HDM2P2, DTX3, BDP1P, RUNDC3A, ATP2A3, LCT, SMIM45, FSD1, RPS4Y2, GPR15, SLC28A3, IL9, UTY, RTP4, PDYN,
MAST3, HLA-DRB9, CNTNAP1, CCDC117, TBC1D3F, RPL23AP3, RELB, USP51, TLE6, P4HTM, CNN2P1, PITPNC1, NCR3, RPL3P11, DERL3, CD80, CD8B, KIF3A, RASGRP3, DBX1, ZBED1, DDX43, MRTFA, FBXO41, LSM8,
HNRNPA1P21, FGF17, RNF135, OR7E15P, PARM1, SPACA1, XKR7, TBC1D3K, VSX2, OR7E99P, FRMD8, CALB1, PNMA6B, BTF3P8, STAP1, RPS9, SLC38A10, MYL12BP2, PGBD5, GAPDHP76, CRYBB1, FAM86KP, RPL23AP65, DRC9, ARHGAP25,
NAPSB, NME5, TFEB, SNRPFP1, GPCPD1, MT3, SAMD7, PRSS55, RPL27AP, RPL7P1, PTPN1, GAPDHP52, PARP4P2, CD247, SLC9A9, CRIP3, CPLX1, STRA8, PDE6G, FOLR2, PDX1, CD200, CTXN3, NEDD8-MDP1, ATG9B,
NSMCE1, EEF1DP4, DND1P1, CES3, ZNF107, DUSP5P1, RPL7AP8, CYTH1, WNT7B, AFF3, KRT18P45, MAST1, KCNN3, HFE, NPIPB6, SLC25A27, RPS8P10, EEF1A1P14, MEIG1, BMS1P15, CTRB1, MFSD2A, ZMAT1, INPP5D, EEF1A1P22,
TARDBPP2, GM2A, GLYATL1, PPM1K, ZAN, SPACA7, CHRDL1, EEPD1, ROPN1L, PIK3CD, CARMIL3, GLTPP1, EPX, SEMA4A, RGS9, BTF3P15, GOLGA8VP, GAPDHP23, GAPDHP74, RBMY2FP, LRRC37A11P, CD19, ATP5F1AP3, RPL7P48, HLA-DRB8,
TNFRSF18, IST1, RNASEH2B, CAMP, ARL17A, RPS15AP11, FOXN4, PASK, HCG27, VPS13B, GPX7, TYROBP, FUT8, RPL5P3, RPL7AP14, ILDR2, NOD2, ADGRG4, GUSBP5, HNRNPA1P64, CCL3L1, RPL23AP19, STAC3, DHRS13, SERPINB9,
GAD1, TNFRSF14, AGAP10P, ENPP4, AIM2, IGHG4, HMSD, EFCAB9, ZACN, CROCCP1, ANAPC1P1, ZNF679, H1-7, HID1, DCC, SLC12A2, SPCS2P4, ECEL1, ANKRD30BP2, CFAP126, RPL9P31, RPL7P44, RPL7P33, TMEM72, RPSAP49,
FAM197Y9, TPRG1, RXFP2, IRF2, UGT2B26P, STIM2, IRF4, LCE1C, RPL4P1, MSI2, ARMCX2, SIK3, GHRH, HLA-A, CNN2P9, MED7, FRG2EP, SPMIP6, COL4A3, KRT8P30, ACKR3, PAK6, HLA-DRB1, NDUFB4P5, CCDC187,
RGCC, NPM1P4, NGB, MDGA1, PTGIR, LTA, CD74, PROB1, TNF, ZNF610, MBD2, SOBP, DHFRP1, MCHR1, APOBEC3G, NXF2B, SVIL2P, ARHGAP19-SLIT1, RPS6KA2, FUCA1, NLRP13, IGHEP1, ABCG1, RPL7P15, PCDHGA2,
ADGRG5, DOCK10, TUBB4A, OR7E87P, RASGRP2, AFMID, RPL3P1, EIF4A2P3, ZNF781, FCRLA, EEF1A1P26, PDSS2, VPREB3, OSBPL7, ENAM, ZNF671, COL4A4, NPIPB1P, PTHLH, TSPYL5, CBLN3, ENTPD1, EDEM1, COBLL1, MYO6,
LPAR5, CCDC89, CDHR1, LRRN4, CCL3P1, EPS15, ERN2, PHB1P20, SORL1, IL22, KRT5, NAALADL1, BCL2L11, PJVK, BOLL, HESX1, TNFAIP2, PTPRCAP, DCK, RPSAP63, KLRC4, PPM1L, IRF5, HNRNPA1P30, RHOXF1P3,
RGPD1, ZNF418, HCAR3, CLDN14, SGCD, BEND5, ATF4P4, TCF4, LYSMD2, IL15RA, MRPS6, RSPH1, ATP5F1AP2, HSFY1, FXYD2, AHSA2P, SRP9P1, ITGAL, ZNF816-ZNF321P, MAP1LC3A, HNRNPA1P13, RPL23AP96, COL6A4P1, TLX2, OSR2,
BMF, SOWAHD, ZFY, TTBK1, NRG2, ESRP1, SCNN1G, ATG10, TEX38, FOXE1, CNN2P4, OACYLP, PLCL2, GOT2P2, ARHGEF6, ILDR1, TCL1B, ANKRD6, TNS3, SUMO1P3, ZNF141, RASA4CP, NALF2, MKI67P1, GPR150,
ZSCAN18, CTSS, WDR87, RPL36A-HNRNPH2, IGLV6-57, CDH22, RPL19P11, MAGEA9, BCL11A, CBLN2, GUCY1B2, RPL12P9, CHST2, RPS17P5, GOLGA2P2Y, EZH1, SOST, KIF26B, TCEAL3, RPL30P4, FGD2, B3GNT2, FITM1, FBXO43, STYK1,
CBX7, CYRIB, FBP1, MTND6P3, WNT1, ZNF534, ATP13A4, PKD1L1, RIPOR1, CLSTN1, VANGL2, SLC2A5, XRCC4, SEPTIN7P9, AVPR1B, EEF1A1P7, POLR3KP2, SPIB, RPL7P51, TIMD4, GRID2IP, ARGLU1, RPL5P31, ASMTL, HNRNPA1P67,
HERC2P11, PCDHGA1, TMEM145, EEF1A1P34, ZNF154, PRELID3A, SLC25A6P2, PRRT4, ABI3, ADGRE1, DCBLD1, UTP3, SYP, IL9RP3, PGAM1P7, CT45A5, TP53TG3F, DAPP1, KCNK9, ADAMTS13, BMS1P9, HLA-DRB3, GSC, LCP1, TMEM60,
GTF3C1, SEC24A, TXNDC11, RPL3P9, MT1H, NRBF2, ZNF257, PTPN7, RPS2P48, CORO7-PAM16, RINL, CSPG4P5, ZC3H7A, PRRG2, CD300C, HNRNPA1P47, EIF4BP7, CD86, TRGV4, NCOA2, DNAI3, BEST4, FAM78A, RPL7P52, CDK14,
OR7E108P, SDR42E2, PDE1B, IGKV3OR2-268, GABRA5, DRC11, FLI1, PBX4, ATP6V1G2, TNFAIP3, ERICH6, ELL3, CAVIN2, CXCR3, TBX21, H2BW2, RPL12P19, CXCL13, TBC1D10C, NLRP4, PLEKHG7, FAM197Y8, ARL5C, SAMSN1, IL2RA,
TMEM235, LRRC46, SUPT16HP1, GGTLC3, FCRL2, RPL23AP6, STK24P1, STK17B, HLA-DPA1, SLC26A11, MAP3K7CL, NIPAL2, RAB39B, POF1B, ZNF135, RPL37P23, RPL7P20, RASSF2, TMSB15B, RPS4XP16, COL6A4P2, ADAM19, CABP2, PSTPIP1, DBF4P1,
MAGEB18, ICAM2, IGKV1OR-2, ANKRD24, NAPSA, PPP2R5C, OR7E22P, DMRTC1B, HLA-DMB, RPL13P2, TNFRSF13C, PLCB2, RPS20P24, AGGF1P1, AGBL2, CRYM, TRAV36DV7, TAS2R2, SNX19P2, SLC12A3, RPL7P53, HLA-DRA, HLA-DMA, HCG4P11, TSLP,
BICD1, ATRNL1, BMP7, LILRA4, PRR30, SLIT1, RPL7P12, TCL1A, AK2P2, FAAH2, RPS29, QRICH2, SCML2P2, ENO1P4, RPL10P1, SLC37A1, RPL5P25, JDP2, BMPR1AP2, ADGRB3, EEF1A1P3, MED24, SETP3, NACA3P, QARS,
IPO8P1, NPM1P25, HMGA1P1, SYPL1, EAF2, CLEC16A, SEPTIN9, IL36G, RB1, PCDHGB2, AQP3, RPL35AP, IL2RG, LAX1, HOXC4, TRGV5, FGD5P1, OR1B1, ZNF177, RPS3AP22, PRKY, GDF9, IL2RB, WBP2NL, MNMIP1,
SNX11, ARHGAP45, GAPDHP66, LRRC43, TRAF1, LRFN2, CRYAA, KRTCAP3, GAPDHP31, SLC9A7, CILP, FRG1EP, IGHA1, OR7E55P, TNFSF9, RPL7P42, RHEBP2, IGHG1, RPL7P50, POU2F2, DUSP8P2, RPL23AP91, SYNRG, CAMKV, BEND3P2,
ZHX2, NCKAP5, DUSP8P1, MS4A14, URGCP-MRPS24, GTSF1L, SPINK2, RPL23AP69, PKD2L1, NFKBID, ZC3H12D, STARD5, BID, PSKH1, ZNF793, RETREG1, KCNA2, AKAP13, RPL5P29, ERAP1, DZIP1, KDM5D, ZNF826P, CNR2, KIRREL2,
RGS16, GCA, OR5B21, HMOX1, BTG2, SOX5, RPL5P35, EEF1A1P15, TIPE2, CCL3, AGAP2, HCK, MTHFD2P7, PRUNE1P1, NLRC5, CFAP99, DNAJC5B, RPS23P6, CAMLG, KCNJ4, SCNN1B, IKBKE, PPP1R16B, PPIAP21, IGHV3-74,
POU5F1, ANKDD1B, ZNF775, UBE2J1, MADCAM1, TLL2, TFPI2, WNT3, TBKBP1, RPL23AP1, NEUROG3, CXCL9, GRB7, HLA-K, MYBPC2, SLC15A3, ADORA3, ELK2BP, TNNC2, NT5DC1, CORO1A, OTP, RPL19P21, RPL21P40, MYL2,
ZNF589, TEX9, RPS4XP21, NPIPA3, TMOD2, KRT72, IGLL5, MGAT2P2, ZAP70, RFTN1, HLA-W, CHKB-CPT1B, SLC2A6, MTCO1P24, PPIAP22, MTCO1P12, INHBE, CCNI2, RNF213, RGS17P1, HTR3E, TIGIT, ALDH5A1, HLA-DRB6, PPY2P,
NAP1L1P1, MAP1LC3B2, CD79A, ANKRD20A7P, PPIAP32, PABPN1L, YWHABP2, SNX5P1, SEL1L3, DENND1A, SERPINB1, COTL1, TMEM255A, PRKCA, RILPL2, IL10RA, UCMA, SWAP70, MYO1D, CCDC181, RHOF, KCNJ1, UGT2B17, HERC2P7, TPTE2P5,
UBA7, MCOLN2, RPL7P8, GAPDHP28, TRPV2, CCDC88B, BLNK, ABCC1, TRIM42, TRANK1, NXF4, BNIP3P9, HSP90B3P, NPHS1, PUS10, TUFM, RPS6P16, SPINK13, NKX2-5, PPP4C, IGHG3, PRYP3, RAB33A, ABTB1, RPS4XP11,
DUSP22, ST3GAL2, GGT4P, XCL2, PSMA8, BLOC1S4, TFCP2L1, TAPBPL, FNDC9, HNRNPA1P44, IGSF22, LSP1, TBC1D3JP, TRAM2, BTBD6P1, CYCSP45, GRP, RAPGEF1, MOB3C, TAP1, RPL4P6, FMO4, JPH4, ZNF540, MIF4GD,
ITGB2, TRIM55, GGT1, VDAC1P1, VMP1, FCHSD2, ACSF3, RASL10B, OR7E121P, GFOD2, TUBA3GP, PALM2AKAP2, BNIP3P16, RPL23AP75, PVRIG, IGLV3-1, MAL, BCL2L14, PARD6A, EEF1A1P27, FAM197Y6, GRAP, SELPLG, SKP1P1, IL16,
RPL21P42, VDAC2P3, EEF1A1P28, CASR, ANGPTL6, MED12L, ZNF876P, CYB561A3, SUCLA2P1, MICAL3, EGFL6, VOPP1, SUSD4, ZNF785, NDE1, S1PR4, RAPGEF4, MS4A4E, APBB3, PLXNC1, TP53TG3, RGS1, RASA4, XTBD1, HCLS1,
FXYD6, CHCHD7, HNRNPA1P66, PACSIN1, RPS23P7, STX1B, PNMA5, RPL23AP48, OLFML2A, MEIS2, SELENOV, HLA-DQA1, MYO3B, SLC7A4, FRMPD3, GABARAPL2, NAP1L5, LETM1P2, OR7E29P, SLC17A9, VPS36, WHRN, RTN4IP1, CD24, IGHV5-78,
HNRNPKP4, CNDP2, GPS2P2, PPIAP33, WDFY4, USP12, FMO3, SLC26A9, GMFG, TIFA, SH3TC1, PDE9A, RPL7AP4, MBP, SPATA45, UQCRC2, DAB2IP, IL4R, CHGB, HCG22, MIX23P1, CD72, SIT1, HSD3B1, AVPR2,
B4GALT1, GFI1, CLCNKA, ZNF608, DPPA3P1, EEF1A1P36, RIC3, COL24A1, ZNF492, CFAP263, PARP1P1, CD70, SERINC5, FXYD6-FXYD2, LSM10, MEGF11, STX11, PGAM1P5, RPL7P13, RPS15AP24, SLC1A4, HAVCR1, REC8, RPL7P59, PEX13,
PMS2P7, RPS2P24, PCDHGC4, ASPHD2, SEC61B, GIMAP2, RAB25, INA, CXCL10, ZFP92, POU4F1, RPL23AP38, KCNK12, PAX5, CXCR4, ANTXRLP1, IL32, RPL7P61, GNG8, NDRG4, ZIK1, MAP4K2, MAGEA9B, TESPA1, KANK1,
NFATC1, GLYATL1B, HOXA1, RPL23AP97, CPT1C, ST8SIA5, FDCSP, LTB, MRPL45P1, GLI1, INHBC, TMEM156, LRRC18, UBE2HP1, ZPBP2, NMUR2, ENTR1P1, CBL, MTUS2, ANKRD30B, NEK9, ALG5, CAPN11, AKR1D1P1, SPN,
ZBED2, EEF1A1P38, THA1P, ZNF341, BNIP3P3, SETP9, D2HGDH, CHRNB3, STAT3, TMT1A, SLAIN1, EIF1AY, GPR101, EVA1B, RPL13AP3, SLC39A11, RPLP0P7, NONOP2, CD44, ICAM1, HOMER2, CT45A6, DTX1, MYLKP1, DRD5P1,
DCTPP1, RPL30P5, TMIGD3, RECQL5, ZP4, HLA-F, RASA4DP, ERICH5, TAGAP, SEZ6L, USP9YP3, GOLGA2P3Y, SYBU, SUSD3, MAP9, ODF1, FBP2, SLA2, RLN1, GAPDHP64, DRD5P2, B3GALT2, LDHD, POU2AF1, LAPTM5,
HERPUD1, ECE1, TMEM121B, CORO7, ERLEC1P1, MTX1LP, UPK3BP1, PRR29, NCF1B, THEMIS2, VN1R9P, OVOL2, PSME2P2, BTNL2, HNRNPA1P32, XIRP1, SSX1, PDCL3P3, NUDT7, HSP90AA5P, DENND1C, RPS12P26, SLAMF6, TOR3A, SLC25A5P3,
CNGA4, MANF, NPM1P8, GABRB2, FBXO47, NFATC2IP, LY96, ABLIM1, SULF2, HLA-DQA2, BNIP3P17, HPCA, GHDC, PGLYRP2, NEK8, HOMER2P1, JCHAIN, TXLNGY, ADAMTS7, OSCAR, EIF4EBP3, RASSF5, EZR, BTN1A1, NUS1P2,
ACP3, CNTNAP3P5, PTPN22, OSM, CCDC73, ITPKB, CHIA, DNAI2, NAP1L1P3, IL9R, MTCO3P13, TUBA4A, TSPYL3, SETDB2, DNAI1, ZNF890P, GLYATL1P4, HDAC1, FHIT, HNRNPA3P12, RIPK3, SLC46A3, EEF1A1P19, GH1, GRIN2A,
RPL7P16, PSORS1C2, DENND2D, EEF1A1P2, RNF126P1, ATP5F1EP2, NCALD, EVI2B, SNURF, UBE2L6, KLRA1P, DENND5B, CTAGE11P, LRRC37A2, LILRA3, MYO1G, LHX3, E2F5, SPI1, SYTL3, ZPLD1, UBTD2, DYNC1I1, PSMB3P2, AK4P3,
ERICH1, WARS1, CREM, IL17RB, SOCS5P4, PRELID1P1, HPS1, RBBP4P4, MX2, SYCE1L, UBE2NL, PLEK, SLC25A18, NPM1P47, TCP11X1, SHISA3, RFPL4AP1, TRGV3, SOWAHA, BTF3P7, HNRNPKP1, LY75-CD302, RRN3P1, CCL25, GPR183,
TNFRSF17, GJB6, PREB, CTSH, ANKRD7, SOX30, MMAA, PTPRJ, TSTD1, SLC1A1, NFKBIE, RPL7P56, RPS23P1, HNRNPCL2, NKX2-1, GLS2, RPS12P5, ACADM, PCYOX1L, EVI2A, RPL21P17, PRDM1, NSF, CD83, TICAM2,
MS4A1, HSD17B7P2, RPSAP69, BAK1P1, PCP4L1, RAP1A, SMKR1, KLHL3, DOK5, PNISR, PCOTH, SNX29, RPS3AP43, OR7E37P, HLA-B, LRRC37A7P, NR1I2, HNRNPA1P42, KLHL6, GRM2, IGLC2, MTND6P4, PABPC1P8, PDIA2, TMPOP1,
DCAKD, BDKRB1, REL, NAP1L3, RFPL4AL1, ACACB, ZNF658B, CPNE5, CD79B, RPS12P21, NETO2, TMEM86A, GATM, RPL7P5, SNRPEP2, USP9YP4, EOMES, CCL4L2, GAPDHP67, FAIM2, PSD2, ATP6V0D1, NPIPB7, PAX2, CHST11,
DPPA3P2, ZNF747, BNIP3P24, ANOS2P, NLRP2, GYG1P1, PTP4A1P6, ALDH2, CES4A, GJB7, NPM1P22, OR2L1P, PTP4A2P1, FGD3, GCSAM, ITGB7, PCSK4, IGHM, HLA-C, SS18, RPL23AP37, SNCAIP, KIAA1549L, CT45A1, UNC93B4,
OTOF, SLC7A6, CD1D, KRT17P6, DNAH7, CHCHD4P3, ARHGAP4, GSG1L, KCNJ11, APBB1IP, CCDC87, JAK3, B3GNT9, BEX2, CENPUP2, RPL23AP89, NLRP14, STXBP6, NME1-NME2, TKTL1, UMODL1, ODAD2P1, S100Z, PRF1, SPOCK2,
ANKRD13A, IL26, TPSB2, ASB2, ANKLE1, EIF3EP1, TREX1, RPL7P45, HNRNPA1P23, HLA-DOA, RBM38, GPR55, UGT2B27P, TMC8, RPL7P36, NCKAP1L, SPACA3, CX3CL1, HMGB1P20, RPSAP9, TSHZ2, GFRA3, SFTPA1, FLOT2, TERT,
NFATC4, EIF2S2P4, RPL23AP58, TBC1D3P1, SCN2A, SYK, NXPE3, PDCL3P4, RPL13AP23, OOEP, F8A3, RAB30, EEF1A1P12, RPL6P30, MAP10, DNAAF1, GINS3, SMIM18, HLA-DPB1, RPS12P28, CHEK2, PDPR, WDR45BP1, NPM1P2, NPFFR1,
KBTBD11, GNGT2, SRGN, RESF1, TTC3P1, PRSS21, ZNF532, RRN3P2, SPOCK3, GOT2, GRM8, WDR88, IGKV1D-17, BMS1P7, TMPRSS11A, CLVS1, HNRNPA1P11, KCNAB2, SIRPA, COX6C, PHB1P1, HK2P1, RUFY4, XKRX, ARL6IP1P3,
HNRNPA1P38, CARD11, MTRNR2L3, TCF3, WAS, PNMA2, POLD4, PDCD4, NLGN4Y, SPZ1, SIM1, CETN4P, FAM238B, BNIP3P18, CD1C, TCP11X2, RBBP4P1, AK7, STK4, DMRT2, KDM2B, DEPTOR, SSX15P, ZNF682, BEND4,
RPL41P2, BASP1P1, CABP4, ARHGAP30, MVD, ANKRD20A10P, ENPP5, TRGV5P, PHF21B, CTBP2P7, MUC16, RPS3AP4, SSX5, RPLP0P11, CLECL1, HNRNPA1P56, SKAP1, MPP2, TAF7, RPL5P28, SLC25A20, TRPM4, RAB4B-EGLN2, DYNC2LI1, GYG1P3,
BLK, NRXN2, HLA-E, ARIH2P1, RXFP4, PTK2B, CFLAR, MAP4, ZNF626, BRS3, TBC1D22A, PELI1, NPM1P33, SDR42E1, BCL2, RABEP2, EEF1GP5, B2M, TM6SF1, MIOX, DDX3Y, IMPG1, H2AB2, REG4, ESPNL,
RPL23AP26, DAZL, LHFPL1, ADAMTS7P3, EIF3CL, ARID5B, CRELD2, CD8A, HCG4P7, XCL1, PPIAP14, HSPE1P3, SH3BP1, CD22, HSPA5, CD37, HTR2B, SIGLEC10

Gene set: PFEIFFER
